# negative regulation of cold-induced thermogenesis (GO:0120163)

Organism: Rattus norvegicus
Source: miEAA, GO Annotations indirect mature

microRNAs (8):
rno-miR-106b-5p rno-miR-181c-5p rno-miR-199a-5p rno-miR-200a-3p rno-miR-27a-3p rno-miR-34a-3p rno-miR-34a-5p rno-miR-93-5p
